Organism: Rattus norvegicus
Source: PathWhiz, Enrichment Map gene sets
Note: members projected from human orthologs

Genes (60):
Fau, LOC100360522, Rack1, Rpl10, Rpl11, Rpl13, Rpl13a, Rpl14, Rpl15, Rpl17, Rpl18, Rpl18a, Rpl19, Rpl22, Rpl23, Rpl23a, Rpl24, Rpl26, Rpl27, Rpl27a, Rpl28, Rpl3, Rpl30, Rpl31, Rpl32,
Rpl34, Rpl35, Rpl35a, Rpl37, Rpl39, Rpl4, Rpl7, Rpl8l1, Rplp0, Rplp2, Rps10, Rps11, Rps12, Rps14, Rps15a, Rps16l1, Rps17l2, Rps18l1, Rps19, Rps2, Rps20l2, Rps21, Rps23, Rps25, Rps26,
Rps27, Rps29, Rps3, Rps3a, Rps5, Rps6, Rps7, Rps8, Rpsa, Uba52

Pathway: Protein Synthesis: Methionine
Identifier: PW112933
